Relations of Homo sapiens IRF9 in curated interaction databases, through Pathway Commons

IRF9 interacts with AKR1C3 (HPRD) [PMID 16169070]; ANKHD1 (IntAct/BioGRID) [PMID 28514442, 33961781]; ANKRD17 (IntAct/BioGRID) [PMID 28514442, 33961781]; ARID3B (IntAct/BioGRID) [PMID 20211142]; ARIH1 (IntAct/BioGRID) [PMID 28514442, 33961781]; ATXN1 (HPRD) [PMID 16713569]; BARD1 (HPRD) [PMID 15383276]; BHLHE40 (HPRD) [PMID 16169070]; CHD3 (HPRD) [PMID 15383276]; CREBBP (BioGRID) [PMID 17923090]; CSNK2A1 (HPRD) [PMID 16169070]; DACH2 (IntAct/BioGRID) [PMID 20211142]; DDX19B (BioGRID) [PMID 33961781]; DDX39B (HPRD) [PMID 14667819]; DLST (HPRD) [PMID 16169070]; DMRTC2 (IntAct/BioGRID) [PMID 20211142]; DNMT3A (BioGRID) [PMID 19786833]; DYNLL1 (HPRD) [PMID 16169070]; ELAVL1 (BioGRID) [PMID 19322201]; FBLN1 (IntAct/BioGRID) [PMID 28514442, 33961781]; FOXL1 (IntAct/BioGRID) [PMID 25609649]; GNG11 (HPRD) [PMID 16169070]; GOLPH3L (BioGRID) [PMID 33961781]; HCFC2 (BioGRID) [PMID 33961781]; HOXC9 (IntAct/BioGRID) [PMID 20211142].
IRF9 interacts with HSPE1 (HPRD) [PMID 16169070]; IDH1 (HPRD) [PMID 16169070]; IFNA1 (HPRD) [PMID 8454630]; IFNA13 (HPRD) [PMID 8454630]; IFNAR2 (IntAct/BioGRID) [PMID 17923090]; IKZF1 (HPRD) [PMID 12659632]; IRF1 (IntAct/BioGRID) [PMID 12799427, 20211142]; IRF2BP1 (BioGRID) [PMID 12799427]; LAMA4 (HPRD) [PMID 16169070]; LYAR (HPRD) [PMID 16169070]; MGST3 (BioGRID) [PMID 33961781]; MPHOSPH6 (HPRD) [PMID 16169070]; MTUS1 (BioGRID) [PMID 33961781]; MYO1F (IntAct/BioGRID) [PMID 21988832]; NACA (HPRD) [PMID 16169070]; NFKB1 (BioGRID) [PMID 8550813]; NFYA (HPRD) [PMID 10441475]; NR2E3 (IntAct/BioGRID) [PMID 20211142]; PAFAH1B3 (HPRD) [PMID 16169070]; PEX14 (HPRD) [PMID 16169070]; PIAS4 (HPRD) [PMID 15383276]; PIGC (HPRD) [PMID 16169070]; PNP (HPRD) [PMID 16169070]; POU2F1 (IntAct/BioGRID) [PMID 20211142]; PRPF40A (HPRD) [PMID 15383276].
IRF9 interacts with PSMD11 (HPRD) [PMID 16169070]; PWP1 (IntAct/BioGRID) [PMID 35140242]; RAD18 (IntAct/BioGRID) [PMID 28514442, 33961781]; RELA (BioGRID) [PMID 8550813]; RIGI (BioGRID) [PMID 32513696]; S100A13 (IntAct/BioGRID) [PMID 21988832]; SAT1 (HPRD) [PMID 16169070]; SERPINB9 (HPRD) [PMID 16169070]; STAT1 (IntAct/BioGRID/HPRD) [PMID 8943351, 17923090, 24065129, 35831314, 888800000680]; STAT2 (BIND/IntAct/BioGRID/HPRD) [PMID 8943351, 9242679, 17923090, 21903422, 24065129, 28514442 and 3 more]; TAL1 (HPRD) [PMID 15383276]; TALDO1 (HPRD) [PMID 15383276]; TARDBP (HPRD) [PMID 16169070]; TERF1 (HPRD) [PMID 16169070]; TLX2 (IntAct/BioGRID) [PMID 20211142]; TLX3 (IntAct/BioGRID) [PMID 20211142]; TNFRSF10C (HPRD) [PMID 16169070]; TOLLIP (HPRD) [PMID 16169070]; TOP1 (BioGRID) [PMID 12549820]; TP53 (HPRD) [PMID 15383276]; UBE2R2 (IntAct/BioGRID) [PMID 28514442, 33961781]; UTP3 (HPRD) [PMID 16169070]; VENTX (IntAct/BioGRID) [PMID 20211142]; VIM (HPRD) [PMID 15383276]; WDR33 (HPRD) [PMID 16169070].
IRF9 interacts with ZHX2 (HPRD) [PMID 12741956].
IRF9 is in a complex with STAT1 (IntAct/CORUM) [PMID 8943351, 12040185, 14681455]; STAT2 (IntAct/CORUM) [PMID 8943351, 12040185, 14681455].